Organism: Mus musculus
Source: MSigDB 2026.2.Mm, Mammalian Phenotype Ontology

Members (25):
- Col12a1 (collagen, type XII, alpha 1)
- Cox7a2l (cytochrome c oxidase subunit 7A2 like)
- Dmd (dystrophin, muscular dystrophy)
- Fst (follistatin)
- H6pd (hexose-6-phosphate dehydrogenase (glucose 1-dehydrogenase))
- Hif1an (hypoxia-inducible factor 1, alpha subunit inhibitor)
- Igfbp3 (insulin-like growth factor binding protein 3)
- Inhba (inhibin beta-A)
- Kbtbd13 (kelch repeat and BTB (POZ) domain containing 13)
- Klhl31 (kelch-like 31)
- Lamc1 (laminin, gamma 1)
- Lmna (lamin A)
- Mstn (myostatin)
- Mtm1 (X-linked myotubular myopathy gene 1)
- Pbx4 (pre B cell leukemia homeobox 4)
- R3hdml (R3H domain containing-like)
- Selenon (selenoprotein N)
- Sspn (sarcospan)
- Stim1 (stromal interaction molecule 1)
- Tmem182 (transmembrane protein 182)
- Trim55 (tripartite motif-containing 55)
- Trim63 (tripartite motif-containing 63)
- Ttn (titin)
- Wfikkn1 (WAP, FS, Ig, KU, and NTR-containing protein 1)
- Wfikkn2 (WAP, follistatin/kazal, immunoglobulin, kunitz and netrin domain containing 2)

Gene list: MP_ABNORMAL_QUADRICEPS_MORPHOLOGY
any structural anomaly of the group of four muscles (rectus femoris, vastus intermedius, vastus lateralis, and vastus medialis) which extend down the front of the thigh and are the major extensors of the knee joint
Exact source: MP:0010225
